# elongated multiseptate vegetative cell

Organism: Schizosaccharomyces pombe
Source: PomBase single-locus phenotype annotations

A cell morphology phenotype observed in the vegetative growth phase of the life cycle in which a cell is longer, and has a greater length:diameter ratio, than normal, and has more than one septum.

Genes whose perturbation gives this phenotype (28):
- sak1 (DNA-binding transcription factor Sak1): sak1-891 (unknown, Not assayed or wild type, microscopy) PMID:15507118
- med15 (mediator complex subunit Med15): gal11-879 (unknown, Not assayed or wild type, microscopy) PMID:15507118
- pkd2 (plasma membrane TRP-like calcium ion channel Pkd2): pkd2+ (wild_type, Knockdown, cell growth assay) PMID:15537393
- fkh2 (DNA-binding forkhead transcription factor Fkh2): fkh2delta (deletion, microscopy) PMID:15777722
- ppb1 (calcium-dependent serine/threonine protein phosphatase calcineurin catalytic subunit Ppb1): ppb1delta (deletion, microscopy) PMID:30332655
- sec3 (exocyst complex subunit Sec3): sec3-2 (amino_acid_mutation, Not assayed or wild type, microscopy) PMID:22768263
- cbf11 (DNA-binding transcription factor, CBF1/Su(H)/LAG-1 family Cbf11): cbf11delta (deletion, microscopy) PMID:26366556
- spn2 (septin spn2): spn2delta (deletion, microscopy) PMID:25015293
- fhl1 (DNA-binding forkhead transcription factor for ribosomal proteins Fhl1): fhl1delta (deletion, microscopy) PMID:15777722
- gef3 (RhoGEF for Cdc42/Rho3/Rho4 (Gef3)): gef3delta (deletion, cell growth assay) PMID:24947517
- spn4 (septin Spn4): spn4delta (deletion, microscopy) PMID:12654901
- kin1 (MARK/PAR-1 kinase Kin1): kin1delta (deletion, microscopy) PMID:29249658
- rho4 (Rho family GTPase Rho4): rho4delta (deletion, microscopy) PMID:12653963
- red5 (zinc finger CCCH domain-containing protein): red5deltaC332-376 (partial_amino_acid_deletion, Not assayed or wild type, microscopy) PMID:23658229
- crm1 (karyopherin/importin beta family nuclear export signal receptor Crm1): caf7-ts (unknown, Not assayed or wild type, microscopy) PMID:8569688
- pxl1 (paxillin-like protein Pxl1): pxl1delta (deletion, microscopy) PMID:30332655; pxl1-limdelta (partial_amino_acid_deletion, Overexpression, microscopy) PMID:18272786; pxl1-limdelta (partial_amino_acid_deletion, Not assayed or wild type, microscopy) PMID:18272786
- red1 (protein Red1): red1delta (deletion, microscopy) PMID:21317872
- mid2 (septin ring organizing protein): mid2delta (deletion, microscopy) PMID:12654901
- pka1 (cAMP-dependent protein kinase catalytic subunit Pka1): pka1delta (deletion, microscopy) PMID:26366556
- spt20 (SAGA complex subunit Spt20): spt20+ (wild_type, Overexpression, microscopy) PMID:25015293
- pck2 (protein kinase C Pck2): pck2delta (deletion, microscopy) PMID:19625445
- stm1 (G-protein-coupled receptor Stm1): stm1+ (wild_type, Overexpression, microscopy) PMID:11461899
- med8 (RNA polymerase II mediator complex subunit Med8): sep15-598 (unknown, microscopy) PMID:11191205
- osh3 (sterol transfer protein Osh3): osh3+ (wild_type, Overexpression, microscopy) PMID:23695302
- spt7 (SAGA complex bromodomain subunit Spt7): spt7+ (wild_type, Overexpression, microscopy) PMID:25015293
- cut8 (nuclear proteasome tethering factor Cut8): cut8+ (wild_type, Overexpression, microscopy) PMID:8065367
- mac1 (protein Mac1): mac1delta (deletion, microscopy) PMID:12206652
- rga5 (Rho-type GTPase-activating protein Rga5): rga5delta (deletion, microscopy) PMID:12519200

Further genes annotated to more specific terms (80):
ace2, act1, ain1, anp1, apm1, aps1, ase1, bgs1, bir1, cdc15, cdc4, cdc8, cdr2, chs2, ckb1, cnb1, csc1, cwf14, cyk3, erg2, erg4, gon7, grn1, hos2, imp2,
its8, klp3, lkh1, lsd1, lsd2, mbx1, mcs6, med18, med31, mid1, mkh1, mnn9, mrp1, mtf1, myo1, myo2, myp2, naa25, nda3, noc3, nrm1, nuc2, nup211, pab1, par1,
pck1, pek1, pic1, plo1, pmk1, pos1, pps1, rga1, rga7, rga8, rgf2, rgf3, rho1, rng2, rpb7, rpo41, sec10, sec6, sec8, sec9, sep1, sgf73, sid1, skb15, smc5,
spa2, spn1, spt8, ssp1, ulp1

Identifier: FYPO:0000223
Synonyms: elongated multiseptate cells during vegetative growth; long multiseptate cells
Parent terms: is a multiseptate vegetative cell; is a elongated septated vegetative cell
Child terms with annotated genes: branched, elongated, multiseptate cell (30); elongated multinucleate multiseptate vegetative cell, single septa between nuclei (36); inviable elongated multiseptate vegetative cell (18); viable elongated multiseptate vegetative cell (22); inviable after spore germination, single or double cell division, elongated multiseptate cell (2); curved, elongated, multinucleate multiseptate vegetative cell (1); elongated multinucleate multiseptate vegetative cell, irregular septum position (6); swollen elongated multiseptate vegetative cell (7)
